Organism: Gallus gallus
Source: Gene Ontology annotations
Aspect: biological process
Evidence codes: IBA biological aspect of ancestor; IEA electronic annotation

Genes annotated directly (1):
- CLCN7 (chloride voltage-gated channel 7): involved in, IBA; IEA

Genes annotated directly: involved in, IEA (4):
P2RY4, SLC12A2, SLC26A6, BEST1

GO term: transepithelial chloride transport
The directed movement of chloride ions from one side of an epithelium to the other.
Identifier: GO:0030321
Parent terms: is a chloride transport; is a transepithelial transport
